Gene list: GDI1
Species: Homo sapiens
Database: Harmonizome dataset Pathway Commons Protein-Protein Interactions
Description: GDP dissociation inhibitor 1. GDP dissociation inhibitors are proteins that regulate the GDP-GTP exchange reaction of members of the rab family, small GTP-binding proteins of the ras superfamily, that are involved in vesicular trafficking of molecules between cellular organelles. GDIs slow the rate of dissociation of GDP from rab proteins and release GDP from membrane-bound rabs. GDI1 is expressed primarily in neural and sensory tissues. Mutations in GDI1 have been linked to X-linked nonspecific mental retardation. [provided by RefSeq, Jul 2008] (NCBI Entrez Gene Database, 2664)
Link: http://www.ncbi.nlm.nih.gov/gene/2664
Set type: interacting protein
Association: protein-protein associations from low-throughput or high-throughput protein-protein interaction data
Measurement: association by data aggregation

Genes (452):
ACACA, ACOT7, ACSL4, ACSS2, ACTA2, ACTB, ACTG1, ACTN1, AGR2, AIMP1, ALB, ALDH9A1, ALDOA, ALYREF, ANGPT2, ANKAR, ANPEP, ANXA11, ANXA2, ANXA7, AP1B1, AP2A1, AP3S1, ARCN1, ARF1,
ARFGEF2, ARHGAP1, ARHGDIB, ARRB1, ASAH1, ASL, ASPH, ATG4A, ATG4B, ATP1A1, ATP5F1A, ATP6V1B2, ATP6V1G2, ATP6V1H, BABAM2, BAG6, BOLA2, BPNT1, BZW1, BZW2, C11orf58, CAB39, CALB1, CALCOCO2, CALM1,
CALU, CAND1, CAPG, CAPZA1, CAPZA2, CAPZB, CASP3, CBS, CCDC22, CD9, CDC42, CDIPT, CDK2, CEP290, CES2, CFL1, CKB, CKM, CKMT1A, CLINT1, CLTA, CLTC, CLTCL1, CNTNAP2, COASY,
COG1, COG4, COG6, COPA, COPB1, COPB2, COPG1, COPG2, COPS2, COPS3, COPS4, COPS5, COPS6, COPS7A, COPS7B, COPS8, COPZ1, CPLX1, CRISPLD2, CSE1L, CUL2, CUL3, CUL4A, CUL5, CYFIP1,
DCD, DCTN2, DCUN1D1, DDAH1, DNAAF5, DNAJA1, DNM1, DNM2, DPYSL2, DRC4, DRG1, DSG1, DSP, DSTN, DTD1, DTYMK, DYNC1H1, DYNLL1, ECH1, ECPAS, EEF1A1, EFHD2, EHD1, EIF5A, ELMO1,
EMD, ENO1, ENO3, EPB41, EPB41L2, ERC2, ESYT1, EXOC1, EXOC4, EZR, FANCD2, FANCI, FAR1, FASN, FBXO11, FBXO2, FH, FIG4, FLG2, FLNA, FLNB, FLNC, FNTB, FOXK1, FSCN1,
FTSJ1, FUBP1, FUNDC1, FYCO1, G6PD, GAPDH, GDI2, GEMIN2, GEMIN4, GGH, GINS3, GLMN, GNAI1, GNAI2, GNE, GNL1, GPA33, GPC4, GPN1, GRB10, GSTM1, GUK1, H2BC17, HACD3, HADHA,
HADHB, HBA2, HEXA, HIRIP3, HLA-B, HMGB1, HNRNPA2B1, HNRNPF, HRNR, HSP90AA1, HSPA5, HSPA6, HSPA8, HSPA9, HSPB1, HUWE1, IGHG1, ILF3, IPO4, IPO5, IQCB1, IQGAP1, IQGAP2, IQGAP3, ITGA11,
KIF5B, KLC4, KNTC1, KPNB1, KRT27, KRT31, KRT33B, KRT35, KRT36, KRT82, KRT85, LAP3, LASP1, LDHA, LDHAL6A, LGALS4, LLGL1, LOX, LPCAT2, LTN1, MAG, MAP1A, MAP1B, MAP1LC3A, MAP1S,
MAP7, MAPK11, MAPK14, MAPK3, MAPK8, MAPRE1, MDH1, MICOS10, MINPP1, MROH1, MRPL16, MSN, MSR1, MVB12A, MX1, MYH11, MYH14, MYH9, MYL12B, MYL6, MYL6B, MYO1B, MYO1C, MYO1E, MYO1F,
MYO6, NADSYN1, NAP1L1, NCKAP1, NEDD4, NEDD8, NEFM, NEK9, NIPSNAP1, NIPSNAP2, NPM1, NSF, NSMAF, NTPCR, NUDT3, NUP188, OLA1, OSBP, OXCT1, OXSR1, PAFAH1B1, PAICS, PCBP1, PCMT1, PCNA,
PCP4, PCP4L1, PDCD6, PDIA3, PDXK, PEA15, PEBP1, PFDN2, PFKFB2, PFKL, PFKM, PFKP, PGAM1, PGD, PGK1, PHGDH, PIP4K2C, PKM, PLA2G4A, PLCD3, PLEK2, PLIN3, PLS1, PPIA, PPIB,
PPP2R1A, PPP3R1, PRDX1, PRKCA, PRKCI, PRKDC, PRPS2, PSEN1, PSMA1, PSMA2, PSMA3, PSMA4, PSMA5, PSMA6, PSMA7, PSMB1, PSMB2, PSMB3, PSMB5, PSMB6, PSMB7, PTER, PTPN11, PYGB, QDPR,
RAB10, RAB11A, RAB11B, RAB14, RAB1A, RAB1B, RAB24, RAB27A, RAB35, RAB3B, RAB3C, RAB3GAP1, RAB3GAP2, RAB4A, RAB5B, RAB5C, RAB6A, RAB7A, RAB9A, RABAC1, RAC1, RAC2, RACK1, RAN, RASSF5,
RCC2, RCN2, RHOA, RHOH, RNH1, RRBP1, RSU1, SAFB2, SCP2, SCRN1, SEC16A, SEC23A, SEPTIN2, SEPTIN7, SEPTIN9, SERBP1, SERPINB1, SERPINB6, SERPINH1, SET, SGPL1, SGTA, SH3BGRL2, SIRT7, SKP1,
SLC25A3, SLC5A3, SMG1, SMN2, SNX2, SPATA24, SPOP, SPTAN1, SPTBN1, SQOR, SQSTM1, SRP14, SRP68, SRP72, ST13P4, STARD10, STAT1, STAT3, STK3, STK4, STRN3, STXBP1, SUPT16H, SVOPL, SYN2,
TAGLN2, TALDO1, THBS1, TK1, TKFC, TLN1, TMEM160, TMPO, TNPO1, TP53I3, TPI1, TPM3, TPT1, TRIM21, TRIM28, TTC39B, TUBA1A, TUBA1B, TUBA1C, TUBA4A, TUBA4B, TUBB, TUBB2A, TUBB3, TUBB4B,
TUBB6, TUBB8, TWF2, UBA1, UBC, UBE2K, UBE2O, UBE2V1, UBE3B, UBQLN1, UBQLN4, UBXN1, UCHL1, UNC45A, VAC14, VAMP2, VPS35, VSNL1, WDR11, XPO1, XPO5, XPO7, XPOT, YBX1, YWHAB,
YWHAZ, ZW10
